# ZGPAT human tf ARCHS4 coexpression

Organism: Homo sapiens
Source: Enrichr library ARCHS4 TFs Coexp
Set type: genes whose expression correlates most with the named gene across public RNA-seq samples
Resource: http://amp.pharm.mssm.edu/archs4

Genes (299):
RPSAP5, SUN2, RPS6KA1, DGCR2, TPT1P4, NFKB2, TYROBP, RASSF5, RPL23AP43, GSDMD, GATAD2A, TIMM9, ESRRAP2, ARHGAP30, TRGC2, HLA-B, WIPF1, NSUN5P1, AC012314.5, TCIRG1, RAC2, DNAJC1, S1PR4, ARHGAP4, PPP6R1,
WAS, RPL23AP15, RPL6P27, AC025750.5, LMF2, ARHGAP45, RPL23AP93, KIR2DL4, FES, ACAA1, STXBP2, PPM1M, TSC22D4, RPL15P2, C19orf48P, KLRK1, RAB43, VASP, YKT6, ARRB2, TRABD, SPI1, DOK2, PPP1R12C, ATP2A3,
ARHGAP27, ADGRE5, LAPTM5, CORO7, RPL5P5, PPP6R2, GMIP, ZC3H3, SHARPIN, NADK, ADAM8, CHCHD10, PKN1, FMNL1, RPL37P23, CDC42SE1, SIGIRR, EHD1, NOP53, GAB4, ZNF865, ZDHHC12, MYO1G, ARSA, HNRNPA1P36,
ABCD1, CEBPB, TYMP, TPT1P12, MAPKAPK2, RP4-612B15.2, PARP10, DENND1C, SDF4, DPP7, RPL12P11, IRF3, NINJ1, RP11-220D10.1, THEMIS2, AC012314.4, ACAP1, TEPSIN, PCDHGB8P, HDAC10, NOD2, GRN, RP11-262D11.2, OSCAR, RPS7P7,
RPSA2, DEF6, RASAL3, GAK, IER2, SIGLEC17P, ARFGAP1, CTD-2547L16.3, RPL5P30, RAB35, TGFB1, GGPS1, INO80E, TYK2, AKIRIN2, CLCN7, TMC8, PPP1R9B, ALKBH6, CBX4, DNLZ, TNFRSF10B, CCND3, AC023491.2, RPL41P2,
MZT2A, EFHD2, RBCK1, ATP5MGP3, PSD4, CHST11, AC093162.5, TMC6, MED15, RPL3P12, NUCB1, NTMT1, STAT6, IKBKG, ADSL, RER1, EIF3M, RP11-483K5.2, ANKRD13D, PIK3R5, SEPTIN9, CBX3P9, DBNL, KIR3DL1, AC012314.3,
COTL1, SLC43A2, BCL3, RPL12P19, PRKRIP1, HLA-A, SH2D1A, SNRK, FCMR, RP4-725G10.3, TNFRSF14, SLC25A42, HLA-E, TNFRSF1B, RPL5P17, RIPK3, RPL28, MED16, ZBTB7B, RP11-40C6.2, RPS13, EEF1A1P8, RP11-159H3.1, NSUN5, AC079834.1,
RPL23AP75, RPL17P26, PANK4, AC012314.1, OGFR, BOLL, TBC1D10B, XAB2, RPL12P15, EEF1A1P31, AP5Z1, POM121L7P, REXO1, ARAP1, ITFG2, GPSM3, PGGHG, CLASRP, RPL41P5, ARHGDIA, CD7, TWF2, UPF1, KLF2, RP11-467L13.5,
ARHGEF1, FASTKD4, CYBC1, SBNO2, RBM8B, ELL, CYBA, RP11-401L13.4, HCLS1, RP11-242C24.2, GRK6, RP11-295P9.2, RPL3P3, IL10RA, ITPKB, CTDSP1, MOGS, AC010677.5, ATG2A, USF2, RPL18, RPS13P2, RUSC1, DNAJC21, RP11-111F5.5,
BPIFA4P, SH3BP1, NAGK, RPL3P10, EML3, PLAAT4, GLMN, RP4-583P15.15, UBE2J2, ABCB10, GNB2, DNM2, EIF2AK4, RNF166, RPL23, HSP90AA2P, ITGB2, RPS7P8, RPL17P50, CARS2, AC091304.1, GRK2, AC012314.2, AC009474.2, RPL23AP38,
AC021016.7, LY9, USF1, FGD3, RP3-399J4.2, MGAT1, MAP3K11, RPL23AP52, PSTPIP1, TMEM259, AC012314.6, WDR81, ARL11, MYO9B, TBC1D10C, RPL24P8, SART1, KIFC3, FGD2, FBXW5, MAN2B1, TOM1, RNPEPL1, SHKBP1, RPL23AP14,
CSK, VAV1, ANXA6, TPT1P9, AL645728.1, PIK3CD, PPP1R18, SELENOO, GIMAP7, SIPA1, AKNA, RPL12P27, AC104306.1, SNRNP70, LRCH4, ADORA2A, RP11-342F17.1, MYD88, TNIP1, CTD-2031P19.4, NR1H2, GNAI2, ANAPC2, UTP23
